Uncharacterized-4 iModulon
Staphylococcus aureus USA300, iModulonDB, dataset staph_precise165

Function: Uncharacterized
Category: uncharacterized
Method: independent component analysis of an RNA expression compendium
Expression variance explained: 0.51%

Member genes:
- spA (USA300HOU_RS00580): peptidoglycan-binding protein LysM [Cell wall/membrane/envelope biogenesis]
- USA300HOU_RS02010: hypothetical protein
- ahpF (USA300HOU_RS02015): alkyl hydroperoxide reductase subunit F [Post-translational modification, protein turnover, and chaperones]
- ahpC (USA300HOU_RS02020): alkyl hydroperoxide reductase subunit C [Post-translational modification, protein turnover, and chaperones]
- USA300HOU_RS03360: hypothetical protein [Function unknown]
- USA300HOU_RS03370: hypothetical protein
- USA300HOU_RS03375: recombinase [Replication, recombination and repair]
- mnha2 (USA300HOU_RS03380): cation:proton antiporter [Energy production and conversion]
- mnhb2 (USA300HOU_RS03385): Na(+)/H(+) antiporter subunit B [Inorganic ion transport and metabolism]
- mnhc2 (USA300HOU_RS03390): cation:proton antiporter [Inorganic ion transport and metabolism]
- mnhd2 (USA300HOU_RS03395): cation:proton antiporter [Inorganic ion transport and metabolism]
- mnhe2 (USA300HOU_RS03400): Na+/H+ antiporter subunit E [Inorganic ion transport and metabolism]
- mnhf2 (USA300HOU_RS03405): cation:proton antiporter [Inorganic ion transport and metabolism]
- mnhg2 (USA300HOU_RS03410): cation:proton antiporter [Inorganic ion transport and metabolism]
- USA300HOU_RS09190: iron-regulated surface determinant protein H
- dpS (USA300HOU_RS11550): DNA starvation/stationary phase protection protein [Inorganic ion transport and metabolism]
